# Advanced sleep phase syndrome familial

Organism: Homo sapiens
Source: Enrichr library Rare Diseases AutoRIF ARCHS4 Predictions
Set type: genes associated with a disease
Resource: https://amp.pharm.mssm.edu/geneshot/

Genes (200):
HIVEP2, CLCN7, NCOR2, SCAF1, INF2, MCL1, CAMKK2, WDR81, FBRS, C4A, SLC38A3, RPTOR, MAFK, PLXNB2, PPARD, KLF9, WDTC1, TMEM127, PI4KA, PIP5K1C, ATN1, SYMPK, CTDSP1, TMBIM1, POM121,
MGRN1, HECTD4, ERF, FURIN, MINK1, DNAJC5, CYP2D6, TFE3, ATXN7L3, AMBP, ATXN2L, SBF1, ACADVL, ARHGEF2, PROC, SUPT6H, CBX7, ULK1, FOSL2, BAZ2A, SLC66A2, EPHX1, SLC38A10, KHNYN, SF1,
ORM2, TLN1, TF, TP53INP2, GRINA, CLPTM1, PNPLA6, CLASRP, PITPNM2, MYO9B, PHRF1, TMEM63B, PTPN23, NFIC, ATXN1L, H6PD, TMEM259, RAP1GAP, ZNF865, SH3BP5L, PRKACA, POR, OGFR, GJB1, TRAPPC10,
IQSEC1, KMT2B, ATRN, FOXO4, GAA, CLSTN3, ATG9A, KDM2A, INPPL1, ZER1, PPP1R9B, CSRNP1, USF2, PACS1, ILRUN, WNK1, XAB2, MEF2D, BAG6, ST6GALNAC6, PPP1R12C, SEC16A, PACSIN2, ASGR2, BCL2L1,
TGOLN2, ISY1-RAB43, TNK2, UBR4, TPCN1, PPP3R1, CDC42BPB, RP11-958N24.1, CIC, F2, SH3PXD2A, SERPINA1, MARK2, ZMIZ2, LENG8, MADD, ARHGEF10L, PRRC2A, SLC12A4, DNAJB2, BCL2L2, EHBP1L1, UPF1, MARF1, APOH,
RALGDS, NPLOC4, ARG1, NUMA1, PKD1, ADD1, ANAPC2, DNM2, AGT, RUSF1, RAB35, MAPK8IP3, TAOK2, C2, KDM5C, PKD1P1, NFE2L1, RAB5B, USP19, PAH, NUCB1, SRCAP, PPP6R2, ZNF592, ALDH4A1,
MOGS, NOP9, DCAF8, SBNO2, MAPKAPK2, DGKZ, AGPAT3, NR1D1, IGF2R, TOM1L2, SRRM2, TBC1D2B, TOLLIP, WBP2, HPR, MYO18A, HTT, GAS7, STIM1, PLEKHM2, TLE5, ACAP3, GAK, REXO1, TBC1D9B,
CALCOCO1, ARHGEF11, ZSWIM8, ATG2A, RRBP1, RXRA, KLF13, GSK3A, PPP6R1, ZBTB4, SUN2, MST1, ZC3H7B, TEF, SIK3, MAN2C1, TMEM63A, SIRPA, ACIN1, MLLT6, PRR12, ZDHHC5, CAMTA2, MGAT1, SKI
